SKCO1
Homo sapiens, Harmonizome dataset CCLE Cell Line Gene CNV Profiles

disease: colorectal adenocarcinoma (colon primary) (Cell Line Ontology, CLO_0009035)

Set type: cell line
Association: gene-cell line associations by copy number variation of gene across cell lines
Measurement: copy number variation by microarray

High copy number (1420):
VPS13A, SNRPD3, PRUNE2, GUCD1, FOXB2, LOC100128531, LHFPL7, TLX3, VPS13A-AS1, PCA3, KIAA1671, RFK, RPSAP9, GGT1, LRRC75B, GCNT1, POM121L10P, BCRP3, GDA, C9orf57, CEMIP2, SMC5-DT, MIR204, CFAP95-DT, CFAP95,
PTAR1, CHCHD10, C22orf15, MMP11, VPREB3, ZNF70, CES5AP1, RGL4, ZDHHC8BP, IGLL1, KLF9, SMC5, GUSBP11, DUSP4, MIR3148, SARAF, RBPMS-AS1, PABIR1, TMEM252, DCTN6, RBPMS, MBOAT4, LEPROTL1, PRKACG, FXN,
TEX15, PURG, BANCR, CFAP53, CXXC1, MBD1, ZBTB7C, MIR4320, SNORD58A, SNORD58C, SNORD58B, RPL17, MIR1539, SKA1, MAPK4, C18orf32, ACAA2, RPL17-C18orf32, SCARNA17, MRO, ME2, MYO5B, ELAC1, SMAD2, LIPG,
MIR4743, MIR4744, SMAD7, DYM, CTIF, ENTREP1, WRN, C9orf40, CARNMT1, NMRK1, OSTF1, RORB, KIF13B, PCSK5, GTF2E2, SMIM18, GSR, UBXN8, PPP2CB, ZFAND5, GSTT2B, DDTL, DDT, SGSM1, PIWIL3,
TOP1P2, TRPM3, SMARCB1, DERL3, MIF-AS1, SLC2A11, MIF, ATRNL1, POM121L9P, SUSD2, SPECC1L, UPB1, GGT5, ADORA2A-AS1, ADORA2A, ABHD17B, MAMDC2-AS1, C9orf85, TMC1, MAMDC2, FBXW4P1, RAB36, LINC02209, BCR, PGM5-AS1,
PGM5, ALDH1A1, TRPM6, CABIN1, MECOM, DRICH1, ARHGAP6, LINC00589, FLJ20518, NIPSNAP1, THOC5, MIR650, MIR548AU, UQCR10, CABP7, MIR3200, ANXA1, RFPL1S, RFPL1, NF2, ZNRF3-AS1, C22orf31, ZNRF3, MIR4319, HAUS1,
ARK2N, ATP5F1A, ARK2C, ELOA3BP, ELOA2, ELOA3DP, ELOA3P, SETBP1, KATNAL2, PIAS2, HDHD2, IER3IP1, LOXHD1, OR11H2, RHBDD3, ENDOV, MIR4730, EMID1, SGSH, SLC26A11, KREMEN1, CDRT15P3, LINC03124, MIR548J, SPACA5B,
SPACA5, MIR3199-1, MIR3199-2, PITPNB, TTC28-AS1, CRYBB2, CRYBB3, OR4K1, XBP1, OR4K5, OR4M1, OR4Q3, OR4K2, MORC2-AS1, MORC2, OR4N2, LY75-CD302, LY75, SLC35E4, SEC14L6, TCN2, PES1, DUSP18, GAL3ST1, SEC14L4,
SDC4P, SEC14L3, SEC14L2, RNF215, MTFP1, ZMAT5, CHMP6, BAIAP2-DT, ASCC2, BAIAP2, NPTX1, CCDC117, HSCB, EIF4A3, GAA, MIR3653, SNORD125, AP1B1, CCDC157, KIAA1656, GAS2L1, RASL10A, EWSR1, LOC100294362, CEP131,
NDUFAF8, TEPSIN, MIR338, MIR1250, MIR657, MIR3065, CASTOR1, TBC1D10A, OSM, ZMYM5, LIF, HORMAD2, TFIP11, ASPHD2, SRRD, HPS4, RNF213, MN1, CDC42EP4, PIP, CARD14, MEX3C, MTMR3, CPSF4L, MTNAP1,
LOC100507351, MGAT5B, UBALD2, QRICH2, MIR663B, ANKRD30BL, LINC00511, MIS18BP1, FANCM, PRPF39, FKBP3, SNORD127, SOX9, ST8SIA5, KLHL28, TOGARAM1, TPST2, CRYBB1, LINC00673, COG1, CHEK2, SSTR2, MIR636, METTL23, SRSF2,
VCF1, FOXJ1, RNF157-AS1, MFSD11, AHCYL2, SLC14A1, FLJ40288, MIR4739, TAS2R40, TMEM139, CASP2, GSTK1, FLJ45079, TSPAN33, SMO, TPI1P2, TNPO3, LOC407835, TMEM105, LINC00482, SLC38A10, ST6GALNAC1, OR6V1, OR6W1P, SF3A1,
SLC14A2, ZACN, EXOC7, SEZ6L, OR2F1, OR6B1, OR2F2, RSPH14, GNAZ, MIR490, SCARNA16, SNHG20, WDR91, CYREN, TMEM140, SLC13A4, STMP1, FAM180A, STRA8, SPHK1, CHRM2, PRPSAP1, KIAA1549, ZC3HAV1L, ENPP7,
MTPN, LUZP6, LOC349160, NUP205, MIR4316, RNF157, ZC3HAV1, CNOT4, SLC10A1, GARIN2, CCDC196, AGBL3, PLXNA4, MIR4468, MIR4706, LOC100506321, SLC39A11, DORIP1, PGM5P2, MIR4740, MIR3186, MIR4708, FUT8-AS1, CHURC1, GPX2,
RAB15, PLEKHG3, SPTB, FUT8, LOC440896, ZNG1F, FOXD4L6, JMJD6, UBE2O, SOCS3, AANAT, SNORD1A, SNORD1B, ST6GALNAC2, AKR1B1, BPGM, CLEC2L, SLC35B4, KLRG2, FMC1, HIPK2, RPL10L, STRIP2, SYNGR2, TK1,
AFMID, IL40, BIRC5, TMEM235, TMC6, TMC8, EIF2S1, PLEK2, LRGUK, ATP6V1D, LOC100129148, LUC7L2, FMC1-LUC7L2, TMEM229B, PSTPIP2, SIGLEC15, EPG5, TAS2R41, FAM131B, ZYX, TAS2R60, EPHA1, CLCN1, TNRC6C, KCNH5,
EXOC4, CBX8, CBX2, CBX4, MXRA7, PGS1, OR9A2, GALR2, OSBP2, PIP5K1B, CCDC177, CYTOR, GPHN, TTC9, ADAM20, MED6, ADAM20P1, ADAM21, MAP3K9, SYNJ2BP, ADAM21P1, COX16, SYNJ2BP-COX16, SLC8A3, SMOC1,
GRK3, TBXAS1, LOC100130880, CREB3L2, MGC16275, RPL38, TMEM213, ATP6V0A4, PTN, AKAP5, ZBTB25, ZBTB1, TEX21P, HSPA2, PPP1R36, MTHFD1, SVOPL, DGKI, SRP68, LOC100289511, SRSF5, VTI1B, RDH11, RDH12, LOC400620,
SOFU1, KEL, TRPV5, EPHB6, TRPV6, TRIM47, TRIM65, MRPL38, FBF1, UNC13D, WBP2, DNAI2, TTYH2, AKR1B10, AKR1B15, FNTB, MAX, CHURC1-FNTB, ANKRD20A4P, ZNF800, MIR592, TRIM24, WDR89, FSCB, KIAA0586,
DACT1, TIMM9, TOMM20L, PSMA3, ARID4A, PSMA3-AS1, L3HYPDH, GPR135, JKAMP, DAAM1, RHOJ, GPHB5, PODXL, AP5M1, IFT56, ACTG1, GPRC5C, KIF19, GPR142, BTBD17, CCDC198, NAA30, CD300E, CDR2L, HID1,
ATP5PD, MRPL58, OTOP3, OTOP2, CD300C, KCTD2, DHRS7, PCNX4, PPM1A, GCC1, FSCN3, PAX4, ARF5, CALD1, RHBDF2, PRCD, CYGB, SNORD1C, SNHG16, GARIN1A, LINC01000, CDK3, KCP, LOC100130705, ATP6V1F,
METTL2B, IRF5, CALU, OPN1SW, CCDC136, FLNC, UBN2, GARIN1B, SGPP1, PIGH, ZFYVE26, PALS1, SYNE2, PLEKHH1, ARG2, FOXD4L5, MIR129-1, LEP, NAT9, MIR593, JPT1, NT5C, ARMC7, SLC16A5, IMPDH1,
PRRT4, NUP85, SUMO2, RBM28, UPK3BL1, DCAF5, GALNT16, POLR2J2, ERH, SLC39A9, ENGASE, LGALS3BP, CANT1, ESR2, HILPDA, SUSD6, AGK, C1QTNF1-AS1, C1QTNF1, MGC27345, DNAH17, SEC14L1, IGLL3P, CRYBB2P1, FDXR,
FSCN2, FAAP100, USH1G, GRIN2C, MIR3615, NHERF1, CD300LF, AKR1D1, EVPL, RAB37, SLC38A12, SERTAD4BP, MIR548Y, LINC00469, SYPL1, CDHR3, LOC145474, SNORD56B, PCNX1, CPA1, MIR335, MEST, CEP41, MESTIT1, NAMPT,
CPA2, SSMEM1, CPA4, CPA5, NOBOX, CD300LD-AS1, CD300LD, SIX1, SIX6, C14orf39, PPP2R5E, TRMT5, ACTR10, CCDC175, SIX4, SMKR1, MNAT1, CDC50B, EXOC5, CD300A, KLF14, CD300LB, TSGA13, COPG2, LINC-PINT,
MIR4738, MIAT, UNK, H3-3B, CCDC40, MIR29A, MIR29B1, SND1-IT1, TEN1-CDK3, TEN1, GALK1, IGLL5, ACTN1, EFCAB10, RINT1, ATXN7L1, SLC38A6, GGA3, MRPS7, LOC100287042, MIF4GD, TMEM260, OTX2, OTX2-AS1, ACOX1,
LRRC4, TIMP2, CEP295NL, DLD, LHFPL3-AS1, KMT2E-AS1, EXD2, CNTNAP3, ZFP36L1, PRSS37, OR9A4, CLEC5A, TAS2R4, TAS2R5, TAS2R3, TAS2R38, SSBP1, PLEKHD1, WEE2, DENND11, WEE2-AS1, SRPK2, HIF1A-AS2, SNAPC1, PELI2,
POTEH, CCDC71L, CDKN2A-AS1, FADS6, NDUFB2, NDUFB2-AS1, ADCK2, KDM7A-DT, SYT16, FRMD6-AS1, DENND2A, MOGAT3, VGF, AP1S1, NAT16, SERPINE1, MIR4653, TRIM56, MUC12, MKRN1, SIPA1L1, MUC17, RAB19, SLC37A3, CRYBA4,
KLHDC10, TMEM209, RNA5SP244, MIR183, MIR182, MIR96, UBE2H, NRF1, LINC00648, RTN1, MKLN1, TPK1, MRPS33, ABHD12B, TMX1, PYGL, LINC00640, DMAC2L, CDKL1, ATL1, MAP4K5, SAV1, ITGB4, SAP30BP, ERLN,
NIN, SMIM5, RECQL5, LAMB1, LAMB4, TJP2, KDM7A, PRSS1, CDKN2B, FOXD4L3, DMRTA1, PLOD3, FIS1, ZNHIT1, CLDN15, USP36, IFT22, MIR3678, SLC25A19, PNPLA8, SLC26A3, CBLL1, TBC1D16, LHFPL3-AS2, LINC01239,
LINC01004, HBP1, ZNG1E, HIF1A, KMT2E, CDKN2A, KDM5D, RYR2, TXLNGY, BCORP1, TTTY14, SDK2, RAD51B, MOXD2P, MTRNR2L6, ARMH4, UFSP1, SRRT, TRIP6, EPHB4, SLC12A9, ACHE, FRMD6-AS2, FRMD6, POP7,
GNB2, GIGYF1, PILRB, TFR2, PCOLCE, MOSPD3, ACTL6B, PILRA, SPACDR, MEPCE, PPP1R35, TSC22D4, NYAP1, ZCWPW1, SAP25, LRCH4, PCOLCE-AS1, FBXO24, GPC2, PVRIG, PMS2P1, SPDYE3, COPS6, TRAPPC14, CNPY4,
GAL3ST4, CASTOR3P, STAG3, MBLAC1, MIR4658, LAMTOR4, ZKSCAN1, TAF6, AGFG2, ZNF3, AP4M1, ZSCAN21, MIR93, MIR106B, MCM7, MIR25, AZGP1P1, AZGP1, SLC35F4, GRB2, GJC3, TRIM4, OR2AE1, ATP5MF, CPSF4,
ATP5MF-PTCD1, PTCD1, BUD31, LOC93432, ARMC10, NAPEPLD, RPL19P12, PMPCB, ORAI2, MTAP, MIR5090, MIR4467, ALKBH4, LRWD1, POLR2J, PSMC2, DNAJC2, MIR5692C2, CYP3A43, CYP3A4, LOC100289561, MIR4285, SLC26A5, SPDYE6, OR2A5,
PRKRIP1, TMEM225B, ZSCAN25, CYP3A5, CYP3A7, ZNF655, CYP3A7-CYP3A51P, ZKSCAN5, ZNF394, ZBED8L, ZNF789, LRP5L, LRRC17, FBXL13, RELN, PIK3CG, PRKAR2B, L2HGDH, TAS2R39, MDGA2, PRKCH, MIR548F4, CDKN2B-AS1, TRIM9, POLR2J3,
RNF32, RNF32-DT, LOC285889, LINC00244, MIR153-2, RGS6, MAP2K6, MNX1, MNX1-AS1, LMBR1, NOM1, LINC02903, TSEN54, CASKIN2, TMEM94, DNAJB9, THAP5, SLC26A4-AS1, DUS4L, SHH, SLC26A4, BCAP29, COG5, GPR22, LOC100506585,
OR11H1, CHCHD3, LINC03033, SND1, SH2B2, LOC100630923, LLGL2, MYO15B, CUX1, POLE2, RPS29, LRR1, ARF6, VCPKMT, LINC01599, LINC01588, MIR595, RPL36AL, MGAT2, DNAAF2, SOS2, OR2A25, OR2A2, OR2A12, ZC3HC1,
OR2A14, PDAP1, ESCO1, ABCA10, UBE3C, DNAJB6, CUL1, ORC5, MYL10, CYTH1, KLHDC1, INSIG1, KLHDC2, NEMF, PAXIP1-AS2, PAXIP1, PAXIP1-DT, HTR5A-AS1, LOC728743, RARRES2, REPIN1, LINC00996, ZNF775, LRRC61, ZBED10P,
GIMAP8, GIMAP4, GIMAP7, CNPY1, HTR5A, EN2, GIMAP6, GIMAP1, GIMAP5, TMEM176A, TMEM176B, GIMAP1-GIMAP5, AOC1, MIR3907, CRYGN, WDR86-AS1, GBX1, WDR86, KCNH2, ASIC3, ABCB8, MIR671, ASB10, ABCF2, SMARCD3,
CHPF2, NUB1, TMUB1, FASTK, CDK5, SLC4A2, FAM185A, ATG9B, LINC00689, ESYT2, MIR5707, MIR320C1, NOS3, PUS7, RASA4, NCAPG2, XRCC2, ZAN, DPY19L2P2, EPO, SEC23A, ARPC1A, ARPC1B, SPDYE2B, SPDYE2,
NPTX2, SNRPD1, SMAD4, POU6F2, GRM8, GREB1L, ABCA5, BAIAP2L1, MIA2, GEMIN2, LOC100288846, TRAPPC6B, PNN, EZH2, MYH16, KPNA7, AGAP3, TMEM130, MIR3609, TMEM178B, FBXO33, LRFN5, PVALEF, RHEB, KCNJ2-AS1,
KCNJ2, PRKAG2-AS1, ABHD3, PRKAG2, ACTR3B, SYT4, ALDH1B1, IGFBPL1, PIK3C3, PDIA4, C7orf33, LINC00639, KRABD3, ZNF467, FAM27C, SSPOP, PRSS58, FKBP6, KCNJ16, GALNT11, MIR31, IFNE, VIPR2, FAM201A, ANKRD18A,
MIR1-2, MIR133A1, GALNTL5, SEPTIN9, LINC01003, FABP5P3, ZNF786, ZNF425, ZNF398, RBM33, RIT2, ZNF746, ZNF777, ZNF783, ZNF212, ZNF282, LOC155060, CLEC14A, SSTR1, TRIM50, FAM95C, TOMM5, GTF2IRD2P1, NSUN5, SMURF1,
ZNF767P, IFNW1, IFNA4, IFNA7, IFNA21, IFNA14, IFNA17, IFNA5, KLHL9, IFNA6, IFNA2, IFNA13, IFNA8, IFNA1, ELAVL2, MIR31HG, PLAA, TEK, GIMAP2, EBLN3P, IFNA22P, AQP7, MIR876, ATP6V0E2, ATP6V0E2-AS1,
IFNB1, SHB, MIR4476, LRRC19, EXOSC3, FRMPD1, DCAF10, SLC25A51, ZBTB5, LOC100506422, ZNF862, IFNA16, AQP7P3, TRRAP, REXO6P, EQTN, NFX1, DYNC2I1, COL26A1, MIR873, IFNK, C9orf72, MIB1, IFT74, ZCCHC7,
TRMT10B, AQP3, GRHPR, HACD4, RGPD4, IFNA10, KMT2C, MGAM, EPHA1-AS1, MIR4503, SLC25A21-AS1, NOL6, MIR4540, CHMP5, MIR4475, TUSC1, POLR1E, FBXO10, ARHGEF34P, OR2A7, DPP6, BAG1, SPINK4, ACOXL, ACTR3C,
TCAF1, TTC28, MIR4741, MOB3B, FOCAD, CAAP1, FOXA1, BRAF, SUGT1P1, LOC642929, B4GALT1, ANKRD18B, BCL2L11, SAXO1, CTAGE6, DNAJA1, APTX, CABLES1, ZC3H8, RRAGA, ZC3H6, RGPD8, FBLN7, SCARNA8, EGFEM1P,
SOWAHC, LINC01242, MERTK, TMEM87B, CTAGE15, SMU1, RBBP8, ANAPC1, RPS6, ACER2, PLIN2, HAUS6, MIPOL1, DPP10-AS1, BAHCC1, MIR4473, CTAGE1, MIR491, MIR4474, MLLT3, SULT1C3, TMEM215, SEPTIN10, LIMS1, SLC20A1,
FLJ42351, PAX9, MELK, GATA6, CHCHD5, POLR1B, TTL, SLC5A7, MIR3152, SLC24A2, DENND4C, RIGI, CLTA, TOPORS, TZMP1, IL1A, IL1B, IL37, IL36G, IL36RN, IL36A, IL36B, IL38, NEIL3, LOC154761,
DDX18, LINC00907, TCAF2, ANXA2P2, PTENP1, OR2S2, CCIN, GLIDR, PRSS3, ACO1, SULT1C2, SULT1C4, SULT1C5P, BRMS1L, PTCSC3, RALGAPA1, RECK, CCDC138, RANBP2, NKX2-8, NKX2-1, EDAR, RIOK3, SLC35D4, ROCK1,
GNE, INSIG2, NDUFB6, CKAP2L, LOC100499194, CCDC93, UBAP1, SKIL, SPAG8, FAM221B, HINT2, HRCT1, SPAAR, OR13J1, TMEM8B, DCAF12, GLIPR2, PRKCI, MSMP, SH3RF3-AS1, MIR4265, CIMIP2B, RUSC2, SFTA3, MBIP,
ATP8B5P, RNF38, ADAMTSL1, FAM138B, SH3RF3, MIR4267, CCDC68, LINC01191, RAB27B, GSTT4, SNORD121A, NEFH, GPR39, UBE2R2, CREB3, TLN1, TPM2, CA9, GBA2, RGP1, NPR2, KIF24, MIR4266, GPR160, SAMD7,
LOC100128164, SEC62, LRRIQ4, GCC2, ISLR2, ISLR, STRA6, TESK1, MIR4667, CD72, KLHL42, RMC1, NPC1, ANKRD29, TAF1L, FANCG, ATOSB, VCP, STOML2, PIGO, MYO18B, LAMA3, MARCO, DBI, C2orf76,
C1QL2, TMEM185B, EPB41L5, SLC35F5, ACTR3, MIR4782, LINC01101, INHBB, RALB, UBAP2, FOXD4L1, EN1, PHC3, NUDT2, CNTNAP2, LRRC34, STEAP3, LRRC31, SPATA31F2P, CCDC33, SIT1, VOPP1, DNAJB5, PHF24, SPATA31G1,
UNC13B, DDX11L2, WASH2P, LHFPL3, TTC39B, LOC389705, TMEM37, SCTR, PSIP1, SH3GL2, RABL2A, LANCL2, LINC00226, PTHLH, MYORG, MYNN, TERC, ACTRT3, CCDC107, RMRP, ARHGEF39, CCDC171, CER1, PAX5, PSD4,
NFIB, GAS6-DT, GAS6, SNAPC3, GALT, ENHO, DNAI1, CNTFR, VSTM2A-OT1, VSTM2A, CCDC91, FAM219A, MANSC4, MRPS35, REP15, SPMIP6, TYRP1, GLI2, LINC00583, PTPN4, FREM1, SPATA31F1, SWINGN, CCL21, CCL19,
CCL27, IL11RA, LINC00552, GRK1, TMEM255B, GAS6-AS1, ATP4B, MALL, NPHP1, DCTN3, RPP25L, SIGMAR1, ARID3C, C12orf71, CNTFR-AS1, IL1RN, ZNG1B, TFDP1, NF1P2, LMTK1

Low copy number (635):
FA2H, TBCA, LDHD, KARS1, KIZ, ZNRF1, TERF2IP, GABARAPL2, CHST5, ZFP1, MLKL, RFWD3, SNX19, WDR59, SIL1, CTNNA1, LMAN1, GRP, RAX, ZNF532, SERPINB13, SERPINB12, SERPINB2, VPS4B, KDSR,
HMSD, SERPINB7, SERPINB3, DEFA10P, PMAIP1, MC4R, CCBE1, SERPINB4, RTTN, CTRB2, CDH20, ZCCHC2, TMEM170A, LOC100505817, CTRB1, ADAT1, CFDP1, CPLX4, OACYLP, CDH19, LOC400654, SERPINB10, MIR548AV, PPP3CC, CBLN2,
BCAR1, LOC100131655, ZNF236, TIMM21, FBXO15, GLG1, ZNF43, SERPINB5, MIR5011, DSEL, CD226, SEC11C, PHLPP1, C18orf63, PTGR3, CNDP1, TSHZ1, ZNF407-AS1, CNDP2, GALR1, CYB5A, LINC00908, SLC66A2, HSBP1L1, TXNL4A,
PARP12, TMEM231, PLXNC1, TSPAN10, PDE6G, OXLD1, CCDC137, NPLOC4, RNF152, LOC100506990, DIPK1C, SMIM21, FAM153A, SALL3, CHST6, POLR3B, SERPINB8, PIGN, ARL16, RELCH, ZNF516, IFT140, SOCS6, CDH7, GCGR,
PPP1R27, P4HB, MCRIP1, SLC25A10, MRPL12, HGS, LOC100505776, RBFA, PARD6G-AS1, TRIM49, LOC339298, ANAPC11, ALYREF, ARHGDIA, MAFG-AS1, PYCR1, SIRT7, MAFG, NPB, PCYT2, MYADML2, LOC400655, APOBEC3B, SORCS1, SERPINB11,
NOTUM, TNFRSF11A, ADNP2, TBC1D22A, ATP9B, TMX3, ASPSCR1, STRA13, ZNF407, PARD6G, NFATC1, CCDC102B, NEBL, DCXR, RAC3, DUS1L, GPS1, LRRC45, LINC00305, CD7, UTS2R, TEX19, DCAF6, RFNG, FASN,
DNM1P41, GOLGA6L5P, APOBEC3A_B, CSNK1D, SLC16A3, SECTM1, LOC643542, OGFOD3, CTDP1, ALLC, FOXK2, FN3KRP, FN3K, RAB40B, LINC00102, CD99, CD99P1, HEXD, CYBC1, NARF, ZNF750, LSM5, LOC100130673, DHRSX, ZBED1,
AKAP17A, ASMT, NFE2L3, HNRNPA2B1, CBX3, P2RY8, ASMTL, SLC25A6, MIR3690, IL3RA, CSF2RA, ASMTL-AS1, CRLF2, WDR45B, RP9P, MIR550B2, LINC00997, MIR550A2, ZNRF2P1, RP9, SNX10, GTPBP6, PLCXD1, LINC00685, PPP2R3B,
KBTBD2, NT5C3A, MIR148A, RPS2P32, MALSU1, TBCD, TRIL, SKAP2, HOXA5, HOXA9, HOXA6, HOXA7, HOXA10, HOXA10-AS, HOXA10-HOXA9, HOXA1, HOXA3, HOTAIRM1, MIR196B, HOXA2, HOXA4, HOXA-AS3, KIAA0087, LINC02860, CCDC57,
DPY19L1P1, PRR15, ZNRF2, DKFZP586I1420, MIR550A1, MIR550B1, GGCT, GARS1, CRHR2, LOC401320, TOMM7, SNORD93, IL6, GPNMB, NUP42, AVL9, INMT, AQP1, NTM, CLK2P1, CCDC126, FKBP9, LOC100506178, FAM221A, CLDN11,
LOC100506497, MIR550A3, FKBP14, MTURN, NEUROD6, ITPRID1, HYCC1, GHRHR, NPVF, CYCS, GSDME, PPP1R17, BCL2, SHOX, NOD1, MINDY4, INMT-MINDY4, PLXDC2, STK31, TRA2A, PALS2, OCM, LOC441204, DPY19L2P3, ZNRF2P2,
PLEKHA8, WIPF3, LOC100507651, PLPP7, QRFP, SNORD62A, PRRC2B, SNORD62B, UCK1, POMT1, IGF2BP3, NPY, ODF2, CERCAM, CSMD2, SLC7A14, JAZF1-AS1, SLC25A25-AS1, PTGES2, PTGES2-DT, BBLN, EVX1, HOTTIP, HOXA11, HOXA13,
HOXA11-AS, SCRN1, ADCYAP1R1, OR1N1, OR1J2, OR1L8, OR1J1, OR1J4, OR1N2, OR1L4, OR1L3, OR1L1, TRUB2, SLC27A4, COQ4, URM1, MIR219B, GOLGA2, MIR219A2, SWI5, AIF1L, RNF216-IT1, BMPER, KLHL7, FAM78A,
RPL23P8, KLHL7-DT, SP4, NETO1, OSBPL3, MIR600HG, MIR600, GPR21, STRBP, MIR601, CRB2, LHX2, ZBTB6, ZBTB26, SNORD90, MORN5, NDUFA8, TMEM196, POLR1F, MIR3146, INTS15, ZNF853, ZDHHC4, TAX1BP1, CPVL,
GAPVD1, SLC25A25, NAIF1, GLE1, EEIG1, PIP5KL1, DPM2, TWIST1, FERD3L, PER3P1, OR5C1, OR1K1, OR1Q1, OR1B1, OR1L6, LHX6, CIZ1, MIR3154, MIR199B, ACTB, FSCN1, FIBCD1, ST6GALNAC4, ST6GALNAC6, FBXL18,
MIR589, PTGS1, MRRF, RBM18, NCOR1P1, SP8, C1GALT1, KDELR2, RAC1, FAM220A, GRID2IP, PMS2CL, ZER1, PDCL, RC3H2, LOC100134868, USP42, AIMP2, MIR569, SLC2A2, RPA3, HSPA5, RABEPK, TBC1D3B, WDR38,
RPL35, EIF5A2, C9orf78, GOLGA1, ARPC5L, ADGRD2, NR5A1, MIR663AHG, MIR663A, RNF216, OLFML2A, DNM1, NUP214, MIR2861, MIR3960, CDK9, FPGS, PTRH1, MIR3911, CFAP157, STXBP1, SH2D3C, TTC16, TOR2A, WIPI2,
MIR4672, AK1, PRPS1L1, SLC29A4, NRON, HIBADH, RPL22L1, CST7, RBAKDN, ACSS1, RBAK-RBAKDN, RBAK, RNF216P1, ZNF12, LOC100506100, ZDHHC12, DOLK, PKN3, SH3GLB2, LRRC8A, TBC1D13, SPOUT1, PHYHD1, ENDOG, MIR4478,
LOC100129034, EIF2AK1, FAM182B, ZBTB43, LCN2, ZBTB34, ANGPTL2, MACC1-AS1, MACC1, OPCML, MEGF9, CDK5RAP2, TOR1B, TOR1A, NTMT1, PTGES, ASB6, GHSR, MIR181A2, MIR181B2, MIR181A2HG, AMBP, MBP, TMEM212, ENG,
RPL12, SNORA65, ZNF79, LOC100131257, COXFA4, ECT2, QTGAL, ZNF337, NANP, LINC00963, TMEM268, ATP6V1G1, ITGB8, NINL, DAGLB, PMS2, LOC284294, C9orf50, APMAP, VSX1, ENTPD6, LOC284798, KIF12, RABGAP1, MIR455,
LFNG, MIR4648, BRAT1, AMZ1, CYTH3, DYNC2I2, SPTAN1, SET, LINC02913, IER5L, KYAT1, NUP188, GGTA1P, MIOS, EXOSC2, MAPKAP1, NCEH1, TNFSF10, LOC100288842, PSMD5, LRRC37A5P, GNG10, MIR4668, UGCG, SHOC1,
SUSD1, SCAI, RAPGEF1, GINS1, TMEM106B, SLC2A8, LRSAM1, AGR3, AGR2, SPMIP4, KLF4, FAM182A, AHR, NEK6, SMPD4, TNFSF15, POLE3, ALAD, HDHD3, BSPRY, C9orf43, GPR107, NIBAN2, AP5Z1, MIR4656,
PAPOLB, RADIL, CHST12, TTYH3, CRAT, ANKMY2, DOLPP1, MIGA2, PPP6C, SLC46A2, GLCCI1, NCS1, LOC100272217, RASA4CP, SOSTDC1, TNRC18, PRDM12, OGDH, TMED4, PGAM2, GCK, DBNL, AEBP1, MIR4649, MYL7,
POLM, YKT6, POLD2, PSMB7, DDX56, OR13C4, OR13F1, NR6A1, LINC00957, MEOX2, FBXW2, CUTALP, PRRX2, ASS1, PBX3, ABHD12, GARNL3, VWDE, TNFSF8, PHF19, RAD23B, CCDC74B, LOC100505478, MED15P9, C5,
SLC31A2, FKBP15, RNF183, PRPF4, CDC26, RGS3, WDR31, TTLL11, MMD2, PYGB, GNA12, PTPA, RAPGEF5, GRIP1, OR13D1, LOC286367, OR13C9, RALGPS1, PPIA, H2AZ2, MIR4657, NUDCD3, CAMK2B, NPC1L1, OR13C3,
OR13C8, OR2K2, MIR147A, LINC00474, BRINP1, ARL4A, MFN1, ZNF639, GNB4, KCNMB3
